Organism: Mus musculus
Source: Alliance of Genome Resources disease annotations
Evidence codes: IEA electronic annotation

Associated genes (1):
- Plpbp (pyridoxal phosphate binding protein): implicated via orthology, IEA based on PLPBP (Hsa), YBL036C (Sce), plpbp (Dre)

Disease: early-onset vitamin B6-dependent epilepsy 1
A pyridoxine-dependent epilepsy that has material basis in homozygous or compound heterozygous mutation in the PLPBP gene on chromosome 8p11.23.
Identifier: DOID:0080769
Synonyms: EPEO1; EPILEPSY, EARLY-ONSET, 1, VITAMIN B6-DEPENDENT; EPVB6D; PDE-PLPBP; PLPBP-RELATED CONDITION
Parent terms: is a pyridoxine-dependent epilepsy
